Organism: Canis lupus familiaris
Source: miRDB v6.0
Method: targets predicted by MirTarget, scored from 50 to 100; a score above 80 is most likely real

Predicted targets, score 80 to 90 (35):
- MRPL34 (mitochondrial ribosomal protein L34)
- THUMPD1 (THUMP domain containing 1)
- MYBPC2 (myosin binding protein C2)
- RCN3 (reticulocalbin 3)
- TMEM62 (transmembrane protein 62)
- PTPN3 (protein tyrosine phosphatase non-receptor type 3)
- SLC2A13 (solute carrier family 2 member 13)
- CELSR2 (cadherin EGF LAG seven-pass G-type receptor 2)
- ANTXR2 (ANTXR cell adhesion molecule 2)
- NXN (nucleoredoxin)
- MYO1D (myosin ID)
- SPTY2D1 (SPT2 chromatin protein domain containing 1)
- NR1D1 (nuclear receptor subfamily 1 group D member 1)
- SLBP (stem-loop histone mRNA binding protein)
- SPRED3 (sprouty related EVH1 domain containing 3)
- FBXW7 (F-box and WD repeat domain containing 7)
- SLCO5A1 (solute carrier organic anion transporter family member 5A1)
- EPHB2 (EPH receptor B2)
- RGS7BP (regulator of G protein signaling 7 binding protein)
- NIPSNAP2 (nipsnap homolog 2)
- BACE1 (beta-secretase 1)
- DEFB124 (defensin beta 124)
- CA8 (carbonic anhydrase 8)
- KCNN3 (potassium calcium-activated channel subfamily N member 3)
- MPP7 (MAGUK p55 scaffold protein 7)
- CPEB2 (cytoplasmic polyadenylation element binding protein 2)
- EMX2 (empty spiracles homeobox 2)
- LOC485601 (caspase-14-like)
- TXNRD1 (thioredoxin reductase 1)
- MBNL2 (muscleblind like splicing regulator 2)
- KCNB1 (potassium voltage-gated channel subfamily B member 1)
- CREB5 (cAMP responsive element binding protein 5)
- VPS45 (vacuolar protein sorting 45 homolog)
- CACNA2D4 (calcium voltage-gated channel auxiliary subunit alpha2delta 4)
- STARD5 (StAR related lipid transfer domain containing 5)

Predicted targets, score 90 to 100 (14):
TLN1, FILIP1L, SNX27, STAT3, SPRTN, SLC36A1, WDFY3, ECSCR, CHFR, TOX, LOC100686522, ADAR, C3H15orf40, MAN1A2

Transcript models since retired from RefSeq, score 80 or more (80):
- XM_005615575
- XM_005615701
- XM_005616623
- XM_005617078
- XM_005617079
- XM_005617080
- XM_005617081
- XM_005617082
- XM_005624459
- XM_005626910
- XM_005626911
- XM_005628796
- XM_005629339
- XM_005630129
- XM_005631962
- XM_005636015
- XM_005636016
- XM_005636065
- XM_005638006
- XM_005638007
- XM_014107715
- XM_014107716
- XM_014107717
- XM_014107718
- XM_014107719
- XM_014107998
- XM_014109282
- XM_014109973
- XM_014110798
- XM_014110799
- XM_014112600
- XM_014112601
- XM_014112602
- XM_014112603
- XM_014112604
- XM_014112605
- XM_014112606
- XM_014112608
- XM_014113172
- XM_014113176
- XM_014113178
- XM_014113184
- XM_014113187
- XM_014113190
- XM_014113194
- XM_014113196
- XM_014113198
- XM_014113201
- XM_014114575
- XM_014114907
- XM_014115376
- XM_014116558
- XM_014116719
- XM_014117846
- XM_014117847
- XM_014119046
- XM_014119047
- XM_014119048
- XM_014119049
- XM_014120524
- XM_014120525
- XM_014120526
- XM_014120527
- XM_014120528
- XM_014120529
- XM_014120624
- XM_014120627
- XM_014121509
- XM_014121510
- XM_014121512
- XM_014122121
- XM_014122134
- XM_537140
- XM_538894
- XM_540941
- XM_544680
- XM_544843
- XM_546085
- XM_547396
- XM_548090

microRNA: cfa-miR-432
